GO term: oxidoreductase activity, acting on paired donors, with incorporation or reduction of molecular oxygen
Species: Canis lupus familiaris
Database: Gene Ontology annotations
Description: Catalysis of an oxidation-reduction (redox) reaction in which hydrogen or electrons are transferred from each of two donors, and molecular oxygen is reduced or incorporated into a donor.
Identifier: GO:0016705
Parent terms: is a oxidoreductase activity
Child terms with annotated genes: prostaglandin-endoperoxide synthase activity (2); steroid 7-alpha-hydroxylase activity (3); arachidonate monooxygenase activity (11); retinoic acid 4-hydroxylase activity (2); 3-demethoxyubiquinol 3-hydroxylase activity (1); 2-oxoglutarate-dependent dioxygenase activity (68); oxidoreductase activity, acting on paired donors, with incorporation or reduction of molecular oxygen, NAD(P)H as one donor, and incorporation of one atom of oxygen (23); oxidoreductase activity, acting on paired donors, with incorporation or reduction of molecular oxygen, reduced flavin or flavoprotein as one donor, and incorporation of one atom of oxygen (44); oxidoreductase activity, acting on paired donors, with incorporation or reduction of molecular oxygen, reduced iron-sulfur protein as one donor, and incorporation of one atom of oxygen (4); oxidoreductase activity, acting on paired donors, with incorporation or reduction of molecular oxygen, reduced pteridine as one donor, and incorporation of one atom of oxygen (6); oxidoreductase activity, acting on paired donors, with incorporation or reduction of molecular oxygen, reduced ascorbate as one donor, and incorporation of one atom of oxygen (4); oxidoreductase activity, acting on paired donors, with incorporation or reduction of molecular oxygen, another compound as one donor, and incorporation of one atom of oxygen (8); oxidoreductase activity, acting on paired donors, with oxidation of a pair of donors resulting in the reduction of molecular oxygen to two molecules of water (10); deoxyhypusine monooxygenase activity (1); omega-6 fatty acid desaturase activity (1); linoleic acid epoxygenase activity (1); FAD-dependent H3K4me/H3K4me3 demethylase activity (2); halogenase activity (1)
Aspect: molecular function
Evidence codes: IEA electronic annotation

Genes annotated directly: enables, IEA (72):
A0A8I3PP56 A0A8I3S2G2 COQ6 CYP11A1 CYP11B1 CYP17A1 CYP19A1 CYP1A1 CYP1A2 CYP1B1 CYP20A1 CYP21A2 CYP24A1 CYP26A1 CYP26B1 CYP26C1 CYP27A1 CYP27B1 CYP27C1 CYP2A13 CYP2A7 CYP2B6 CYP2C18 CYP2C41 CYP2D15
CYP2D6 CYP2E1 CYP2F1 CYP2J2 CYP2S1 CYP2U1 CYP2W1 CYP39A1 CYP3A12 CYP46A1 CYP4A11 CYP4A37 CYP4B1 CYP4F22 CYP4V2 CYP4X1 CYP51A1 CYP7A1 CYP7B1 CYP8B1 EGLN1 EGLN2 EGLN3 LOC100688697 LOC119863926
LOC119865014 LOC119868939 LOC119875773 LOC119876349 LOC476453 LOC484492 LOC610105 OGFOD1 OGFOD2 OGFOD3 P3H1 P3H2 P3H3 P4HA1 P4HA2 P4HA3 P4HTM PLOD1 PLOD2 PLOD3 PTGIS TBXAS1

Further genes annotated to more specific terms (105):
- FMO5 (flavin containing dimethylaniline monoxygenase 5)
- KDM6A (lysine demethylase 6A)
- FADS3 (fatty acid desaturase 3)
- TET1 (tet methylcytosine dioxygenase 1)
- ASPH (aspartate beta-hydroxylase)
- TPH1 (tryptophan hydroxylase 1)
- KDM5B (lysine demethylase 5B)
- ALKBH5 (alkB homolog 5, RNA demethylase)
- ALKBH3 (alkB homolog 3, alpha-ketoglutarate dependent dioxygenase)
- KDM4B (lysine demethylase 4B)
- KMO (kynurenine 3-monooxygenase)
- FADS2 (fatty acid desaturase 2)
- COQ7 (coenzyme Q7, hydroxylase)
- KDM2B (lysine demethylase 2B)
- PAH (phenylalanine hydroxylase)
- ALKBH7 (alkB homolog 7)
- RAD23B (RAD23 homolog B, nucleotide excision repair protein)
- PHF2 (PHD finger protein 2)
- KDM5A (lysine demethylase 5A)
- NOS2 (nitric oxide synthase 2)
- NOS1 (nitric oxide synthase 1)
- HIF1AN (hypoxia inducible factor 1 subunit alpha inhibitor)
- DEGS1 (delta 4-desaturase, sphingolipid 1)
- KDM1A (lysine demethylase 1A)
- TYR (tyrosinase)
- FA2H (fatty acid 2-hydroxylase)
- KDM6B (lysine demethylase 6B)
- LOC490346 (putative dimethylaniline monooxygenase [N-oxide-forming] 6)
- TMLHE (trimethyllysine hydroxylase, epsilon)
- MICAL1 (microtubule associated monooxygenase, calponin and LIM domain containing 1)
- ALKBH4 (alkB homolog 4, lysine demethylase)
- TPH2 (tryptophan hydroxylase 2)
- P4HB (prolyl 4-hydroxylase subunit beta)
- LOC102153215 (methylsterol monooxygenase 1-like)
- RIOX2 (ribosomal oxygenase 2)
- TYW5 (tRNA-yW synthesizing protein 5)
- METTL4 (methyltransferase 4, N6-adenosine)
- FADS1 (fatty acid desaturase 1)
- FMO2 (flavin containing dimethylaniline monoxygenase 2)
- RIOX1 (ribosomal oxygenase 1)
- UTY (tetratricopeptide repeat protein)
- TYRP1 (tyrosinase related protein 1)
- PHYHD1 (phytanoyl-CoA dioxygenase domain containing 1)
- ALKBH8 (alkB homolog 8, tRNA methyltransferase)
- KDM3A (lysine demethylase 3A)
- FMO3 (flavin containing dimethylaniline monoxygenase 3)
- MOXD1 (monooxygenase DBH like 1)
- FMO1 (flavin containing dimethylaniline monoxygenase 1)
- KDM5D (lysine (K)-specific demethylase 5D)
- HMOX1 (heme oxygenase 1)
- TET2 (tet methylcytosine dioxygenase 2)
- RAD23A (RAD23 homolog A, nucleotide excision repair protein)
- AGMO (alkylglycerol monooxygenase)
- FMO4 (flavin containing dimethylaniline monoxygenase 4)
- JMJD6 (jumonji domain containing 6, arginine demethylase and lysine hydroxylase)
- DEGS2 (delta 4-desaturase, sphingolipid 2)
- FTO (FTO alpha-ketoglutarate dependent dioxygenase)
- PHYH
- MICAL3 (microtubule associated monooxygenase, calponin and LIM domain containing 3)
- DOHH (deoxyhypusine hydroxylase)
- MOXD2 (monooxygenase DBH like 2)
- PEDS1
- KDM1B (lysine demethylase 1B)
- FADS6 (fatty acid desaturase 6)
- KDM4A (lysine demethylase 4A)
- JMJD7 (jumonji domain containing 7)
- A0A8I3P8X6
- TET3 (tet methylcytosine dioxygenase 3)
- BBOX1 (gamma-butyrobetaine hydroxylase 1)
- A0A8I3Q042
- KDM4C (lysine demethylase 4C)
- HR (HR lysine demethylase and nuclear receptor corepressor)
- DBH (dopamine beta-hydroxylase)
- PTGS1 (prostaglandin-endoperoxide synthase 1)
- METTL3 (methyltransferase 3, N6-adenosine-methyltransferase complex catalytic subunit)
- HMOX2 (heme oxygenase 2)
- TPO (thyroid peroxidase)
- KDM7A (lysine demethylase 7A)
- KDM5C (lysine demethylase 5C)
- KDM8 (lysine demethylase 8)
- TH (tyrosine hydroxylase)
- PAM (peptidylglycine alpha-amidating monooxygenase)
- PTGS2 (prostaglandin-endoperoxide synthase 2)
- PCBD1 (pterin-4 alpha-carbinolamine dehydratase 1)
- LOC119874618 (aldo-keto reductase family 1 member D1)
- SCD (stearoyl-CoA desaturase)
- JMJD4 (jumonji domain containing 4)
- CMAH (cytidine monophospho-N-acetylneuraminic acid hydroxylase)
- SQLE (squalene epoxidase)
- A0A8I3PBT3
- SC5D (sterol-C5-desaturase)
- RSBN1 (round spermatid basic protein 1)
- AKR1C3 (aldo-keto reductase family 1, member C3 (3-alpha hydroxysteroid dehydrogenase, type II))
- PHF8 (PHD finger protein 8)
- SCD5 (stearoyl-CoA desaturase 5)
- ALKBH1 (alkB homolog 1, histone H2A dioxygenase)
- NOS3 (nitric oxide synthase 3)
- KDM3B (lysine demethylase 3B)
- ALKBH6 (alkB homolog 6)
- ALKBH2 (alkB homolog 2, alpha-ketoglutarate dependent dioxygenase)
- LOC102154725 (methylsterol monooxygenase 1-like)
- HSPBAP1 (HSPB1 associated protein 1)
- LOC478994 (flavin-containing monooxygenase 5-like)
- MICAL2 (microtubule associated monooxygenase, calponin and LIM domain containing 2)
- KDM2A (lysine demethylase 2A)
